STX8
Homo sapiens, Enrichr library BioPlex 2017

Set type: proteins that physically interact with the named protein or belong to its complex
Resource: http://bioplex.hms.harvard.edu/

Genes (28):
MAP7D2, STX12, VAMP4, VTI1B, STAMBPL1, SEC22B, AP1S2, TMEM171, STX7, CLEC12A, GPR156, STX6, CLINT1, STX18, STX11, LPAR1, DTNBP1, CEP170, NAPG, MED21, IPPK, AP2M1, TRDN, ASPH, STXBP6,
SRPRB, GDPD5, STX3
